Kif21b
Mus musculus, miEAA, miRTarBase mature

microRNAs (9):
- mmu-let-7b-5p
- mmu-miR-1199-5p
- mmu-miR-15a-5p
- mmu-miR-19b-3p
- mmu-miR-24-3p
- mmu-miR-3073a-5p
- mmu-miR-339-5p
- mmu-miR-343
- mmu-miR-5123
